Organism: Homo sapiens
Source: Harmonizome dataset GO Molecular Function Annotations 2023
Set type: molecular function
Association: gene-molecular function associations from curated gene annotations
Measurement: association by literature curation

Genes (9):
CBR1, CBR3, DCXR, DHRS1, DHRS2, DHRS4, DHRS4L1, DHRS4L2, DHRS7

Gene list: carbonyl reductase (NADPH) activity
Catalysis of the reaction: R-CHOH-R' + NADP+ = R-CO-R' + NADPH + H+. (Gene Ontology, GO_0004090)
Link: http://amigo.geneontology.org/amigo/term/GO:0004090
